positive regulation of kidney smooth muscle cell differentiation
Gallus gallus, Gene Ontology annotations

Any process that activates or increases the frequency, rate or extent of kidney smooth muscle cell differentiation.

Identifier: GO:2000358
Parent terms: is a positive regulation of smooth muscle cell differentiation; is a regulation of kidney smooth muscle cell differentiation
Regulates: positively regulates kidney smooth muscle cell differentiation
Aspect: biological process
Evidence codes: IEA electronic annotation

Genes annotated directly (1):
- SHH (sonic hedgehog): involved in, IEA
